Organism: Homo sapiens
Source: Harmonizome dataset HMDB Metabolites of Enzymes
Set type: metabolite
Association: protein-metabolite associations by manual literature curation
Measurement: association by literature curation

Genes (34):
- APOA1 (apolipoprotein A1)
- APOA4 (apolipoprotein A4)
- APOA5 (apolipoprotein A5)
- APOB (apolipoprotein B)
- APOC3 (apolipoprotein C3)
- APOE (apolipoprotein E)
- CD36 (CD36 molecule (CD36 blood group))
- CEL (carboxyl ester lipase)
- CES1 (carboxylesterase 1)
- CETP (cholesteryl ester transfer protein)
- CPT1A (carnitine palmitoyltransferase 1A)
- CPT1B (carnitine palmitoyltransferase 1B)
- CPT2 (carnitine palmitoyltransferase 2)
- DGAT1 (diacylglycerol O-acyltransferase 1)
- DGAT2 (diacylglycerol O-acyltransferase 2)
- LIPA (lipase A, lysosomal acid type)
- LIPC (lipase C, hepatic type)
- LIPE (lipase E, hormone sensitive type)
- LIPF (lipase F, gastric type)
- LIPG (lipase G, endothelial type)
- LPL (lipoprotein lipase)
- MGLL (monoglyceride lipase)
- MOGAT1 (monoacylglycerol O-acyltransferase 1)
- MOGAT2 (monoacylglycerol O-acyltransferase 2)
- MOGAT3 (monoacylglycerol O-acyltransferase 3)
- MTTP (microsomal triglyceride transfer protein)
- P4HB (prolyl 4-hydroxylase subunit beta)
- PLB1 (phospholipase B1)
- PNLIP (pancreatic lipase)
- PNLIPRP1 (pancreatic lipase related protein 1)
- PNLIPRP2 (pancreatic lipase related protein 2 (gene/pseudogene))
- PNPLA3 (patatin like domain 3, 1-acylglycerol-3-phosphate O-acyltransferase)
- PNPLA4 (patatin like domain 4, phospholipase and triacylglycerol lipase)
- SLC27A1 (solute carrier family 27 member 1)

Gene set: TG(22:5(4Z,7Z,10Z,13Z,16Z)/18:4(6Z,9Z,12Z,15Z)/22:5(4Z,7Z,10Z,13Z,16Z))
Link: http://www.hmdb.ca/metabolites/HMDB55101
